CD8-positive, alpha-beta T cell differentiation involved in immune response (GO:0002302)
Mus musculus, miEAA, GO Annotations indirect mature

microRNAs (4):
mmu-miR-29a-3p mmu-miR-125a-5p mmu-miR-146a-5p mmu-miR-29b-3p
